Laryngomalacia
Homo sapiens, Enrichr library Rare Diseases GeneRIF ARCHS4 Predictions

Set type: genes associated with a disease
Resource: https://www.ncbi.nlm.nih.gov/gene/about-generif

Genes (200):
A2M, ABCC1, ABL1, AC006509.7, AC112497.1, ACIN1, AFDN, ANKRD52, AP3D1, APOD, ARFGEF2, ARHGAP35, ARHGEF11, ASXL1, ATP2A2, ATRN, ATXN2L, ATXN7L3, BAG6, BAZ2A, BLTP2, C3, C4A, CABIN1, CAMSAP1,
CCAR2, CCDC17, CCDC78, CD47, CDC42BPB, CDK5RAP2, CHD4, CIC, CIMIP1, CMTR1, CNOT1, COL22A1, CPSF7, CRAMP1, CROCC, CTNND1, CUL9, DAG1, DDX17, DDX42, DIDO1, DLC1, DNAH1, DNM2, DVL3,
DYNC1H1, EIF4G1, EP300, EP400, EPHX1, ERBB3, ERF, FAM120A, FARP2, GAB2, GANAB, GAS2L2, GBF1, GCN1, GDPD5, GON4L, GPR107, GTF3C1, HCFC1, HDLBP, HECTD1, HERC2, HIRA, HMGXB3, HNRNPL,
HNRNPUL1, HTT, HUWE1, IGF2R, INPPL1, INTS1, ISY1-RAB43, ITIH2, ITIH6, KDM2A, KDM3B, KDM5C, KHNYN, KHSRP, KMT2B, KMT2D, LDB1, LENG8, LRP5, LRRC46, LSM6P2, MACF1, MAP4K4, MAPK1, MARF1,
MCM3AP, MDC1, MED12, MGAT5, MIA, MICAL3, MOGS, NFE2L1, NFRKB, NID1, NOMO1, NOP9, NPIPA1, NR2C2, NUMA1, NUP153, NUP205, NUP98, OSBP, OTOR, PACSIN2, PBX2, PCNX3, PDPK1, PHRF1,
PICALM, PITPNM1, PLCG1, PLXNB1, PLXNB2, POLR2A, POM121, PPP6R1, PPP6R2, PRPF8, PRRC2A, PRRC2B, PTPN23, RALGAPB, RERE, RNF169, RP11-958N24.1, RPTOR, RRBP1, SBF1, SCAF8, SEC16A, SELENON, SEPTIN9, SERPINA3,
SERPINF1, SF1, SKI, SLC12A4, SLC39A7, SMARCD1, SMG1, SMG5, SNRNP200, SNX33, SOX10, SP1, SPATA18, SPTBN1, SRCAP, SREBF2, SRRM2, STRN, SUPT6H, SYMPK, TAOK2, TBC1D8, TCF20, TEX261, TM9SF4,
TMEM131, TMEM63B, TRAK1, TRAPPC10, TRIP12, TRRAP, UBAP2L, UBE2Q1, UBR4, UGGT1, UPF1, URB1, USP19, USP24, UTRN, VPS13D, WASH5P, WDR26, WDTC1, WNK1, ZBTB40, ZC3H7B, ZDHHC5, ZNF609, ZNF664
